Organism: Homo sapiens
Source: Rat Genome Database disease ontology annotations
Evidence codes: IAGP association of genotype and phenotype

Genes annotated directly (1):
- TOR1A (torsin family 1 member A): IAGP from ClinVar; IAGP from OMIM; IAGP from ClinVar PMID:16537570; 3 more

Disease: arthrogryposis multiplex congenita-5
An arthrogryposis multiplex congenita that has material basis in homozygous or compound heterozygous mutation in the TOR1A gene on chromosome 9q34.
Identifier: DOID:0080981
Synonyms: AMC5
Parent terms: is a arthrogryposis multiplex congenita
